Organism: Homo sapiens
Source: miEAA, miRPathDB GO Molecular function mature

microRNAs (3):
- hsa-miR-1268a
- hsa-miR-27b-3p
- hsa-miR-589-5p

microRNA set: oxidoreductase activity acting on the CH-CH group of donors NAD or NADP as acceptor
